McLeod neuroacanthocytosis syndrome
Homo sapiens, Enrichr library Rare Diseases AutoRIF Gene Lists

Set type: genes associated with a disease
Resource: https://amp.pharm.mssm.edu/geneshot/

Genes (23):
OTC, NCF2, ORAI1, MAGEB16, XK, CYBB, MBP, KEL, VPS13A, NCF4, JPH3, ADM, SYK, CYBA, MAL, RPGR, C9orf72, KCNN4, LYN, NCF1, PANK2, DMD, SRC
